Gene list: Treg SCAN
Species: Homo sapiens
Database: Enrichr library Pfam InterPro Domains
Set type: genes whose proteins contain a domain or belong to a family
Resource: ftp://ftp.ebi.ac.uk/pub/databases/interpro/

Genes (51):
ZNF446, ZNF483, PGBD1, ZSCAN31, ZSCAN26, ZSCAN30, ZSCAN18, ZSCAN23, ZNF174, ZNF202, ZNF263, ZNF449, ZNF396, ZSCAN21, ZSCAN5A, ZNF18, ZNF394, ZNF445, ZKSCAN4, ZKSCAN5, ZKSCAN7, ZNF165, ZNF232, ZNF213, ZKSCAN1,
ZSCAN29, ZNF500, ZNF444, ZSCAN5C, ZKSCAN2, ZSCAN25, PEG3, ZSCAN4, ZSCAN10, MZF1, ZSCAN22, ZNF197, ZNF215, ZNF496, ZSCAN16, ZNF24, ZKSCAN8, ZNF274, SCAND3, SCAND1, ZSCAN5B, ZSCAN2, IPR003309, ZNF397, ZSCAN9,
ZKSCAN3
